Gene list: GOMF_PEPTIDE_BINDING
Species: Homo sapiens
Database: MSigDB 2026.2.Hs, GO molecular function
Description: peptide binding
Exact source: GO:0042277

Members (181):
HLA-DRB5, ADNP, FPR2, APBA3, SSTR3, PGRMC1, VBP1, TRAV12-1, APBA1, PCSK1N, LRPAP1, SLC7A5, FZD5, BACE1, ITGB2, SLC7A9, CD209, TGFB2, FZD4, ITM2C, BDKRB1, HSP90AB1, LDLRAP1, PFDN2, GPRASP2,
HLA-DRB4, B2M, GRIN2A, SCARB1, FNTB, CALCR, ARMCX5-GPRASP2, LDLRAD3, PFDN1, MAML1, GRIA4, TM2D1, CST3, SSTR5, MAS1, TRAV19, NPBWR2, AGER, HLA-C, HLA-DQB2, HLA-DOA, PTGDR2, PFDN4, TRBV12-3, TRAV12-2,
PCSK5, COL25A1, SSTR4, PFDN5, CLTB, OPRL1, TLR4, LILRB2, HLA-DPA1, IDE, MC4R, TAPBP, GSAP, OPRD1, TUBB3, APOA1, APBB2, HLA-H, CACNA1A, CLSTN1, MME, CLTA, NUP98, NPBWR1, DLGAP3,
NMUR1, MC3R, ACHE, HLA-F, TRGV9, TRBV7-9, ATP1A3, TAP1, RAMP3, TRBV28, HLA-DQA1, TLR6, EPHA4, HLA-DOB, OPRK1, PICALM, MARCO, RELA, CD36, NPR3, ITGAM, C1QA, SSTR1, CACNA1B, HLA-A,
BCHE, CLEC4M, HLA-DMB, CRIP1, CMKLR2, SORL1, HLA-DRB3, GRIN1, GRIA1, ITM2B, APBB1, HLA-E, TMEM158, RPS6KB2, HLA-DRB1, APBB3, LDLR, GALR2, TAP2, PPARG, CRHBP, CMA1, MRGPRX2, HSPG2, HLA-DQA2,
LRP1, TLR2, NGFR, PRNP, HLA-DPB1, FCGR2B, MSR1, TRAV23DV6, GALR1, HLA-B, GPR37, TPP1, CALR, HLA-DQB1, TRAV12-3, SSTR2, TRAV8-4, NLGN1, ADRB2, PFDN6, TRGV3, TRAV29DV5, APOE, ANG, FURIN,
CD74, GRIA2, HLA-DRA, GRIA3, FBXO2, TREM2, ITGA2, CRYAB, EPHB2, HLA-DMA, NLRP6, ITM2A, SLC7A8, CLU, NLN, MCHR1, OPRM1, RXRA, NMUR2, INSR, IAPP, HLA-G, GPR171, GRIN2B, APBA2,
GPR149, GRPR, MAPK8IP2, DHCR24, CHRNA7, GPR37L1
